Organism: Homo sapiens
Source: Harmonizome dataset PFOCR Pathway Figure Associations 2024
Set type: pathway
Association: protein-pathway associations extracted from figures in published literature
Measurement: association by literature curation

Genes (8):
- BAD (BCL2 associated agonist of cell death)
- CDC42 (cell division cycle 42)
- CRK (CRK proto-oncogene, adaptor protein)
- ILK (integrin linked kinase)
- PTEN (phosphatase and tensin homolog)
- RHOA (ras homolog family member A)
- SHE (Src homology 2 domain containing E)
- VASP (vasodilator stimulated phosphoprotein)

Gene set: PMC10189743__F5
Involvement of ITGA and ITGB receptors in ‘focal adhesion’ and ‘ECM receptor interaction’ from the Kyoto Encyclopaedia of Genes and Genomes pathway database (Pathway Figure Optical Character Recognition, )
Study: PMC10189743
Link: https://pfocr.wikipathways.org/figures/PMC10189743__F5.html
